# decreased prepulse inhibition

Organism: Mus musculus (genes given as human orthologs)
Source: Harmonizome dataset MPO Gene-Phenotype Associations
Set type: phenotype
Association: gene-phenotype associations from phenotyping studies of knockout mice
Measurement: association by various assays depending on phenotype

decrease in the ability of a relatively mild stimulus to suppress the response to a strong, startle-eliciting stimulus (Mammalian Phenotype Ontology, MP_0009142)

Genes (69):
AFM, AKT1, ALDH3A2, ATF7, ATP1A3, AVPR1A, CCK, CHRNA9, CHST3, CIB2, CTNNA2, CTNNB1, CTSC, DGCR8, DISC1, DVL1, ELMOD1, FABP7, FBXO11, FXR2, FZD3, GABRA3, GABRA5, GABRQ, GNB1L,
GRIA4, GRIN1, GRM8, GSK3B, HMGN1, HMGN3, HMGN5, KALRN, KCNQ2, LPAR1, LRRC7, MAT2A, MDK, MECOM, MECP2, MIB2, NPC1, NPTN, NRCAM, NRXN1, PLCB1, POMK, PPM1G, PPP2R5D, PREP,
PTEN, RETREG3, S1PR4, SLC12A6, SLC2A3, SLC6A1, SNAP25, SRGAP3, SRR, SYNGAP1, TBX1, TIMP2, TMOD2, TRIB2, TYROBP, VDR, ZDHHC17, ZDHHC8, ZIC2

Link: http://www.informatics.jax.org/searches/Phat.cgi?id=MP:0009142
